microRNA set: hormone binding
Species: Homo sapiens
Database: miEAA, miRPathDB GO Molecular function mature

microRNAs (6):
- hsa-miR-1263
- hsa-miR-7111-5p
- hsa-miR-6870-5p
- hsa-miR-125b-1-3p
- hsa-miR-675-3p
- hsa-miR-4723-5p
